Organism: Schizosaccharomyces pombe
Source: Gene Ontology annotations
Aspect: biological process
Evidence codes: IMP mutant phenotype

Genes annotated directly (1):
- rpb1 (DNA-directed RNA polymerase II subunit Rpb1): involved in, IMP PMID:31276588

GO term: co-transcriptional lncRNA 3' end processing, cleavage and polyadenylation pathway
Any process involved in transcription termination-coupled 3' processing of RNA polymerase II lncRNA transcripts by the 3' end cleavage and addition of a poly(A) tail.
Identifier: GO:0180034
Parent terms: is a co-transcriptional RNA 3'-end processing, cleavage and polyadenylation pathway; is a lncRNA processing
